CDK8 (cyclin dependent kinase 8)
Homo sapiens, KEA3, STRING library

Content: functional partners from STRING

Associated proteins (1056):
KDM5C, RUVBL2, NR1H3, BRD7, WDR13, CSNK1G3, ILKAP, SETD1B, APC, ELL3, ELAC2, MOB1A, CABLES1, SMARCC2, MED26, AXIN1, A1BG-AS1, TCF3, EWSR1, FOXI1, SMAD6, ITPKB, CCND1, WDR5, UTP23,
CTNNA3, HINT1, SEC22A, RIC1, MED24, HUWE1, MYOG, FOXR2, CEBPD, TNF, XPO6, CDKN1B, PCMTD1, EPHA7, ANAPC10, FOXN2, RBL2, MTMR4, PRMT5, WSB2, E2F1, CYP11A1, PPP1R12A, INTS9, FOXL1,
SUMF2, CRB2, ETNK1, HOXB4, CCNF, WDR27, POU5F1, ARPP21, EPHA8, LEF1, MED22, DDX59, LPL, ZNF582, SRF, APLF, CRB1, MBP, RAN, PRPF40A, H2AC20, PLCB1, CHD5, S100A8, FOS,
ADIPOQ, CDC20, HECW2, DLL1, RPTOR, NRIP1, CCNG1, IGF2BP1, RGS22, RERG, SETD2, RAP2A, SHH, NCOA3, ESR2, INTS14, ZNF217, TDRD12, LEP, GTF2H1, PHC2, FOXJ3, DHDH, SUPT20H, TGFBR3,
CNOT2, RAP2C, H3-7, IGF1R, LRRK2, PIM1, H4C12, STX7, MMACHC, MAML3, TAF13, PLCG1, EPHB2, H4C9, CDKN1A, FOXA1, KRT26, RAPGEF4, SMAD4, ARHGEF7, MAT1A, MED25, MED1, WDR77, STAT3,
PHLDA2, HUS1, AKAP17A, PASK, HACE1, PCK1, EIF2S2, FOXC1, PLCE1, EPHA1, SSBP3, TCEA2, H4C4, MED15, CCNL1, MMP2, CCNC, CHD7, SUPT6H, NCOA2, E2F4, EZH2, MCM3AP, OGA, UBN1,
UBE2D1, CFAP52, UHMK1, SARNP, RPRD1A, ETS1, ZMYND8, SFN, OSBPL8, AGO2, POLR2M, HNRNPL, DDX23, PHF12, SPON2, TENT4A, XPO1, PARP1, MED11, PIWIL1, KDM5A, SLC35A3, MAML1, RAD18, CDC27,
CDKN1C, SMARCC1, CTR9, POLR2D, UBE3A, HNF4A, MEPCE, POLI, POLR2C, MED12, OTUB1, CDCA7L, SSBP2, RNF20, FOXD4L3, STK40, TEN1-CDK3, CXCR4, MED20, SIRT2, TCF7L1, BCKDK, TSSK1B, WT1, SRC,
KRAS, SETD1A, LMTK3, EFNB1, WWP2, EP300, NUBP1, ETS2, TMX4, TLR4, CNOT12, TPPP2, STX5, PIN4, NUP54, SMC2, ERBB2, FAM120B, GFAP, CHD8, KDM6A, SEC22B, CDK5, WDR5B, CSNK1D,
BRDT, PHC3, NCOR2, PLCL2, IP6K1, CTNNB1, FUBP1, MDN1, CCNI2, BAZ1B, PRKAA1, ADCY9, CCNYL1, CDKN2B, HSF4, STUB1, EPHB6, RCOR2, CDK18, HNRNPLL, MED6, TADA2A, RBL1, CDK2, BNIP3,
DDX55, CTDP1, WEE2, MCL1, GTF2I, CD82, E2F5, CCND3, OPA1, JAG2, CD34, SMAD7, MTOR, HDAC3, GTF2A1, YAP1, METAP2, FOXQ1, PLCB2, GCN1, WNT16, RNF2, CHEK1, SWI5, TCF7L2,
GAS7, GTF2A2, CDH2, CDC25C, PLCD3, CDC42, CCNB1, TSC2, PSEN1, CYCS, MACO1, H4C16, KLC1, SIL1, LHB, DYRK1B, CDC6, WDR49, PLIN1, CEBPA, MYC, PLCZ1, PLS1, GADD45A, CDC73,
KSR2, SIRT4, PPP1R26, KAT2B, SMAD3, CDK7, SMURF1, EIF2AK4, TRIB3, ARHGAP15, DDX5, EXO1, RBM14, KLF4, DNTT, DLG4, MAP3K3, EPAS1, ACSM1, TRRAP, RGS5, SMURF2, DAZAP2, HIVEP1, RANBP3,
NSD3, STX12, CBFA2T3, HIPK4, FOXO3, PPTC7, AHI1, DNM1L, CA4, KSR1, WSB1, UBE2K, FGF1, SUB1, FOXD3, JUND, CDKN2A, EPHB3, WNT3A, DCAF11, SPI1, HASPIN, CDK17, PAAF1, CDK10,
SUV39H1, R3HDM1, ANKRD37, CELF1, CD44, FBXO5, CDK12, FOXF1, NOTCH2, H3C1, HDGF, SOD3, CECR2, MELK, SOX2, MDM4, CDH3, FOXH1, WDR38, IL10, ITCH, ZBTB26, TOP1, MITF, TNKS2,
MCM5, WWTR1, TAF3, CDK4, TADA3, H4C5, BRD4, SIRT5, PBK, KIT, NLRP5, SKIC8, FOXB1, TBPL2, NACC2, H4C14, WWOX, H2AZ1, CHD4, THRA, SMTNL1, RAMAC, INS, CDK15, SMARCA5,
KHSRP, PPARG, TP53, CDK9, STAG2, DNMT3B, CROCC, FOXG1, JUNB, SIN3A, TP73, FOXD1, RPRD1B, PLCD1, CSRP1, ACVR1, SIRT7, MED29, ZNF554, DLG3, DMAP1, SOX30, TAF9B, MYB, MAML2,
HSF2, UCP1, AR, PPP1CC, PLEKHA5, ADAT2, TCEA1, LEO1, HSP90AA1, CSNK1E, ILF3, MYCN, POLR2K, THNSL1, RBM8A, SREBF1, SMYD1, SMG1, UBE2R2, ASCC1, POLR2E, SMARCB1, ELAC1, CYP27B1, NELFE,
CTCF, CNOT3, FOXP3, ORC5, DDX49, PPARGC1B, PLCG2, INSR, ATF4, CNOT4, WWP1, BAZ2A, CCNJL, CUL3, UBR5, ARHGAP9, UPK2, CCNA2, AURKA, FOXC2, CEP250, UBLCP1, FOXP1, CHD3, BTRC,
NUP58, NCOA1, EGFR, XRN2, PRKAA2, POLR2L, LZIC, AKT1, KLC4, IMMT, INTS11, HIF1A, HNRNPF, CCNK, H3-5, CDK3, NACC1, POMZP3, UBL4A, INSRR, CCNE2, CD36, FOXD2, HEXIM1, FOXS1,
CCNO, CLNK, BMP2, FURIN, CCNT1, PIK3C2B, EGF, FOXN3, TELO2, SMC3, PRKDC, CDKN3, CEP170, TAF6, EML5, PDLIM7, PLPP7, USP7, TCEANC, WDR88, EIF5, DMPK, GTF2F2, MED13, BRD3,
E2F7, GREB1, ESR1, OSBPL10, FOXA3, KLF5, CDK11B, TBPL1, TP53BP1, PHF20, NFKBIA, MAMLD1, R3HDM2, RCOR1, MEIOB, RGCC, EPHA4, CTNNA2, CDC7, ACTL6A, OSBPL9, ARL14, AXIN2, BRD8, EPHB1,
CDK20, NEDD4L, CTDSPL, FOXI3, BCL9L, WNT1, SKP2, RPAP2, FUBP3, RCOR3, AMBRA1, DIS3, POLR3B, TOPBP1, MYSM1, H4C8, BAZ2B, MED21, RBAK, NOTCH1, OSBPL5, ANGPTL4, FOXA2, SSU72, POLR2A,
HSPA4, MED18, PLEKHA7, PHF6, H2AC18, CCNB3, SNW1, NANOG, EBF1, SMAD5, PTP4A1, FOXD4, RFC1, GLI3, SMARCA2, PPP1R3C, FOXL2, CDK19, TNFRSF11B, CPSF2, RUNX1, HERC2, CTSL, EHMT2, LY6K,
B4GALT7, POLB, CCNE1, HSFX1, WBP11, ZP4, UBE2W, NCOR1, TAF1, DGCR8, FOXO6, FOXE1, PLCH1, THRAP3, RUNX2, POLR1C, AP3M1, ASF1B, UBE2S, POLR3K, CCNG2, BRCA2, H4C13, SUPT7L, USP10,
DUSP3, NRAS, VEGFA, ZNF143, LARP7, CTDSPL2, ELOA, CORT, KAT6B, DYRK4, JUN, CCL3, CTNNA1, CDKN2C, STAT4, ALK, PCF11, TAF11, TAF9, MLLT1, HSF1, BNIP3L, CCNI, ERCC3, DDX50,
DYRK1A, GALK2, BCL6, EDAR, H4C2, HDAC1, CKS2, STK38, ELL, RARA, E2F6, SNX21, ELL2, TCF7, E2F3, CREBBP, WAPL, CREB1, EGR1, POLR3A, E2F2, JAK1, CCNP, AFF4, WNT9A,
JAG1, MDM2, CDK11A, SLC2A4, CPSF7, PPM1A, COL4A3, UBXN7, GET4, CBX2, CCT2, CKS1B, DKK1, NELFCD, MED30, MBD4, HUNK, GTF2H5, ISYNA1, VDR, BRF1, TNKS, WFDC1, EPHA5, ELOB,
FOXK1, PBRM1, IL2, GTF2H3, MANEA, KDM1A, TIA1, MED14, FOXN4, CDK14, GPR149, ARHGAP27, CCNQ, KRT24, SETX, EPHA2, XPO5, SIRT3, MED27, NR3C1, CDH13, H2AZ2, FBXW7, HINT2, SUZ12,
CDC45, MED31, SMARCE1, MED4, TCEA3, LGALS4, SMC1A, CASP3, THNSL2, MDC1, SULT1E1, TCERG1, KRT23, TEF, CWF19L2, CD8A, UBE2G1, MED8, NOTCH4, FOXO1, TRIB2, TCEANC2, NOTCH2NLA, HECW1, PLCB3,
SMARCA4, ACTL6B, CPSF6, RB1, CCNB2, CARM1, CSNK1A1, FOXE3, ILK, PLCD4, FOXD4L1, BAZ1A, MKNK2, LNX2, PAXIP1, KAT5, PRPF40B, SMAD9, FOXD4L5, CDK1, TAF1L, PPP4R3A, FOXF2, E2F8, EPHB4,
CEBPB, NCMAP, FOXI2, DNMT1, CPSF3, RBX1, CDK13, PPP1CA, WNT4, H4C1, PTP4A3, FHIT, H4C3, SAC3D1, REST, MNAT1, HMGA2, ERCC2, PPARGC1A, IPMK, HRAS, SOX9, CLK2, TTBK2, SUPT5H,
CDC34, ASF1A, ABL1, CCNL2, CTBP1, MED16, CDC25A, HINT3, GSK3B, CNOT6L, TTBK1, MECP2, RRAS2, BTAF1, BTBD19, PPM1D, CYP19A1, EPHA6, CDC42BPB, RSPO1, KDM6B, MANEAL, SRSF1, SYN1, TRIAP1,
H4C6, U2AF2, DYRK2, ACVR1B, MAT2A, NIPA1, NIM1K, PTPN22, CDK16, FABP4, UBE2N, SETDB1, NPAT, FOXP4, PSEN2, EHMT1, CUL4A, LDHA, EPHA3, POLR2B, HSPBP1, POLR1D, PTH, USP12, EML1,
BUB1B, MED28, STK16, SUPT4H1, STC2, FOXD4L6, WEE1, FOXJ2, CCNY, PARP2, ABCA13, USP9X, GLCE, AKAP12, PIN1, CASP9, HSFX2, SIRT6, CTDSP2, RNASEH1, NUP37, TNFRSF10B, FOXJ1, SAA1, CD9,
PLCL1, FAM114A1, FOXD4L4, WBP2, MED12L, ESD, TAF12, RPA1, IWS1, ARID2, HDAC7, HINFP, CASP8, CCNA1, RNASEL, RB1CC1, CHD1, MED23, STAT5B, CDH17, MED7, DDX21, FOXP2, RNF111, IL1B,
HSPA8, CNOT6, BPTF, PCLO, SCAF8, H2BC21, NOTCH3, AMIGO2, USP15, GTF2B, UBN2, NBN, PRDM2, TRIP12, CCND2, KAT2A, ZBTB35, PHF19, DVL2, DNMT3A, BRF2, FOXB2, TXNL4B, AGO1, TRIM27,
IP6K2, EGR3, BRD2, MAGI1, GAPDH, MACROH2A1, POLR1H, HDAC8, FOXN1, STK11, COPS2, MED19, CDKN2D, RFC3, FLT3, WDTC1, PHTF2, NEDD4, BUB1, SACM1L, CTDNEP1, STX17, POLR2H, PLCB4, ARHGAP12,
RNF40, ATM, NR1H2, CTDSP1, EIF4EBP1, MLH1, YWHAZ, MCC, RELA, ACVR2A, TRIB1, WAC, SREBF2, MED17, CENPE, TCF4, SIRT1, DDX17, ZNF41, RBPJ, PARP3, IP6K3, HDAC10, TIAL1, STAT1,
CDC16, MLLT3, FOXM1, POLR2J3, WDR90, HEY1, CCNH, LIG4, SMAD1, TP63, POLR2J, ACSM2A, PIK3CA, MED9, BRCA1, FOXR1, TBP, TAF8, MACROH2A2, SNAI1, ARHGEF6, RUVBL1, NIPBL, SMAD2, ID2,
H3C14, IFNG, TFDP1, ZNF595, APAF1, COPS5, CUL4B, HELZ2, LATS2, DNAJC14, ALMS1, GTF2F1, NR5A1, DDX51, POLR2F, PSMB9, PLCH2, TAF2, FOXO4, CDK6, CUL1, TNFSF10, H4C15, ARHGEF4, CUL2,
MRE11, CNOT1, FOXK2, EPHA10, PTEN, SETD7, MED10, BAG3, RAD17, POLR2G, MAP3K1, OSBPL11, TRIM33, RXRA, SMARCA1, CDH1, NOG, POLR2I, CCNT2, RTF1, MED13L, EXOC6B, HDAC2, PKMYT1, MCM4,
ZNF518B, MTREX, H4C11, POLR1A, SKP1, BMPR1A
